microRNA set: SETD2
Species: Homo sapiens
Database: miEAA, NPInter mature

microRNAs (8):
- hsa-miR-125a-3p
- hsa-miR-1260a
- hsa-miR-1260b
- hsa-miR-670-3p
- hsa-miR-550a-3p
- hsa-miR-200c-3p
- hsa-miR-106b-3p
- hsa-miR-532-3p
